EWS 26573619 Chip-Seq HEK293 Human
Homo sapiens, Enrichr library ChEA 2022

Study: PMID:26573619
Set type: target genes near binding peaks of a transcription factor in ChIP experiments
Resource: https://maayanlab.cloud/chea3/

Genes (656):
IMPDH2, DRG1, ZNF397, G2E3, DOCK8, SNX7, MTMR12, HNRNPH1, PSG9, ZIC5, TRIM33, GNRHR, GALNT1, IRS2, FBN2, TMEM182, FREM3, MAP3K7, MME, CD200, NOC3L, EDIL3, RUNX1T1, TOP3B, RAN,
PRRG1, GRM7, GRID2, B3GALT4, FOXB2, MOSPD2, PDCD5, NAV3, TMED3, DEPDC1, TNFSF4, CA2, HTR1F, PCDH20, TRPC7, RBM34, ATAD2B, DAZL, BRWD3, AFF3, APAF1, CDH9, ACSM1, CADM2, ZNF717,
DDX51, SIKE1, GNG4, ALG10B, FOXD4L5, FILIP1L, ITLN2, GK5, GFI1, EIF4E2, PHF3, STARD7, TACR3, ZNF804B, ZC3H15, RAB30, GEM, PRR18, ROBO2, CDKL4, MCPH1, HNRNPA2B1, ROBO1, RREB1, POLG2,
TP53INP1, CDKL2, HEXB, SYNE1, PAWR, HS3ST5, CDC42EP3, ACTB, CRCP, FAR2, RPS6KA2, ZDHHC24, MSH4, RPL36, ZNF654, XIRP2, TBC1D5, ARHGAP18, ADSL, MMP16, CPZ, CREB1, HMGN5, MGAM, NUDT12,
UBE2E2, ZNF227, CEP120, PSG5, SNX16, RAB5A, ANKRD17, SLC6A15, TMOD3, PHC3, PRPS2, HSP90AA1, NRK, TSSK1B, LMO7, KLF5, P2RY11, SEC14L3, GPC6, TEX13A, GNA14, SEMA3D, MFSD1, UGGT2, ARF6,
PLK3, PCDH18, PABPC4L, IL22RA2, NOMO3, RYK, EPHA7, FIP1L1, EXOC4, AIG1, RIMS1, CDK2AP1, PRMT6, BCL2A1, OR10R2, MGAT4C, GTF2A1L, TBCK, CCDC112, CPSF7, SLC4A4, ACTR3B, LUZP2, ARRDC3, PLS3,
HGF, NLRP5, ARMC3, WWP1, PDE3A, ATR, CTBP2, FHL2, CYLC1, COL21A1, P4HA2, NOP14, GOT2, PTN, SUCNR1, NFKB1, NAP1L1, PDC, BAMBI, ATF7IP2, CSNK1A1, LPAR6, RBBP8, FPGS, MYLIP,
LHX9, RELT, CADM1, COL4A3, ZWINT, RPA4, PAIP2, FANCL, ZBTB8A, SLITRK5, ZNF24, BARHL2, AIFM1, GPC5, SOCS4, SLC38A11, ACBD3, SMAP2, CDH11, SRD5A3, CBLB, MDN1, PGM2L1, ZRANB2, PPFIA2,
FBXO33, CNTNAP4, ZNF503, DUSP5, NEDD1, SPHKAP, CD68, EHBP1, STRADA, TRIM48, PDZRN3, ADRA2A, PTBP2, OR4F17, SEMA6A, CPA3, ATP6V1A, LRIG2, ACYP2, SLITRK1, NEURL3, ZFP64, EIF2AK2, KCNJ2, RBM3,
ZNF644, NMUR2, HEATR5B, DENND4A, DR1, BUD13, DTNBP1, FZD7, DGKB, UACA, ZC3H13, ARL6IP1, IGFBP3, ARL4C, GOLIM4, POU3F4, OR5AU1, PLA2G4A, SLITRK6, PMVK, BRIP1, ENAM, PPP1R3A, NEIL3, KCNV1,
MANBA, PABPC1, SLC35A4, DNAH3, MXI1, S1PR1, MAD2L1, ASCC3, GTF2H5, SACK1H, SLC35F3, FUBP1, ARGLU1, AP3B1, MAPKAP1, ALX1, PSG11, SLC25A36, GNAT3, HNRNPA3, SPOCK1, KL, PKN2, EPM2A, ZC3H12D,
DOCK1, TAF9B, GRXCR1, KRTAP19-8, B3GALT2, CDKN3, ZNF630, ZNF703, RNF19A, PZP, MPZL1, RAP1GDS1, NAA38, ACAT1, GPR32, ZNF804A, SLC35F1, RBM18, PCDH10, TSPAN12, HES4, DDX18, AKAP11, FBXO3, PTPRU,
POU6F2, FBXO48, SKP1, SPATA17, ZNRF2, ARID5B, UBTD2, DCAF10, AK2, PDCD4, BCAS2, TCERG1L, ARL4A, RPS6, ATP6V1H, CGGBP1, RPE, EFNA5, TRPC6, GREM2, RWDD3, ITGB3BP, EPHA6, PDE6B, ECHDC1,
BIRC6, MANEA, PRR5L, KLHDC10, ANXA1, KCTD12, CSMD1, ZNF543, TSPYL2, UBP1, PEG10, GBX1, POLL, MEGF9, STRAP, MARCKS, MICA, CETN3, ZEB2, CLIC4, SLIT2, FAT4, CYP2C18, ANGPTL1, CPXCR1,
SNX9, RLN3, ANKHD1, ADAMTS18, MORC4, NEK7, DDO, RGS18, SENP7, PRR7, GAS1, LYSMD4, ABL1, AREG, TBL1XR1, PROS1, WTIP, MGRN1, FANCF, RALYL, TRIM9, TIFA, TRIM52, LSM14A, PDS5B,
TIGIT, FAM9B, DUSP22, RASA4, HDGFL1, TRAM1L1, KBTBD8, IL7, DPP6, IRS4, DACH1, LRRC40, TAF1D, UBE2Q2, LRRN3, DENND1A, FOXP2, PRKX, TOMM22, MBNL2, ARL5B, CBX5, THADA, NCALD, ARL6IP4,
STT3B, ID3, A1CF, MAT2A, VASH2, TSPYL4, DIAPH3, KCNK2, RNF216, FBXO47, DCAF12L2, KLHL1, ZDHHC8, BCHE, TTC7B, SOX9, KCNJ3, MAGEB18, ASIP, GRM3, BCAS3, SPANXN1, MCM6, SLC30A10, SLCO3A1,
DNAJC1, ZNF451, SPPL3, NFS1, ZPBP, ACTRT1, RPS9, ENOX2, DMXL1, MYC, CRLS1, DDX3X, MTX2, KTN1, ZNF764, LRRTM4, KCNT2, OR6K6, ZBTB5, RCC1, YWHAZ, UNC5C, IQGAP2, PRKG1, GPR82,
PIAS1, RBM26, NINL, POLN, TFEC, PTCH1, C1GALT1, AGAP1, SERBP1, WDR88, PSMD6, SP1, COXFA4L2, IGSF11, RPP40, CRBN, RASSF5, NAP1L3, RHOB, FGD4, ID4, ANLN, IFNAR1, NDUFB10, ARHGEF35,
HTR2C, COX11, NAALADL2, PLA2G12A, QSER1, SMYD2, ARRDC4, KLF10, DCBLD2, ZNF302, EPHA4, GPR22, ADAMTS3, RECQL4, DYNLRB2, RPA1, CLDN18, MYSM1, HNF4G, SIPA1L2, TRIM13, SLAIN1, CPEB2, RRAGA, CBS,
LRRC37A3, PTMA, TEX14, HAND2, OR8D4, MAP1B, TBX22, IDO2, CWH43, PTPRZ1, OSBPL8, METTL2B, TIGD2, UBE2E3, CNTNAP5, APRT, BTG3, BCL11A, MTMR14, PSMD7, TRAF3IP2, DHFR, RFK, EDN1, GJA9,
MID1IP1, EXO1, MBIP, TOM1L1, VTCN1, TRIM41, BMP6, FGD6, MYL6, SLC17A6, PRIM2, CHM, RUFY1, USF2, HNRNPD, SAMD5, DMRTA1, CITED2, VGLL3, ZNF74, DRC8, ZCCHC17, FGF8, KPNA2, NAA11,
TPBG, ANKRD7, ASH2L, PABPC5, TMEM107, EIF4EBP3, PLXDC2, FAH, C1GALT1C1, TRIB2, CDH6, ZKSCAN3, SEC62, CTNNA3, EEF1A1, IRAK3, WDR11, FOXC1, OCLN, PDLIM1, NR3C2, TRA2B, NSD1, OTOL1, ZDHHC17,
LRRC37A2, EAPP, GPATCH2, YDJC, ARAP2, MAPRE2, SLC9A9, THBS4, SCNN1B, GYPC, MORF4L1, DNAJA1, CNIH3, CACNB4, ARHGDIA, KRTAP15-1, THRB, GRIP1, RP1, ATG4C, REV1, SLC30A7, MAT2B, FGF18, GLMN,
HERPUD2, RPL36A, ATRNL1, CHSY3, MAGEE2, RPL15, ZNF629, TGIF2LX, PARP8, HMGB1, MAN2A1, BUB3, POT1, DDX17, CCNA2, GRIK2, EYS, FSTL4, RPS3, CDKAL1, RANBP10, BRD2, MAGI3, RGS2, CDC42BPA,
PFN2, MID1, PROX1, FOXD3, LHFPL3, GON4L, PCBD1, TANC1, HACE1, ERCC4, TARS2, BSN, LRP1B, ESRRB, ZBTB24, HS3ST3A1, RPA3, CD2AP, SPOCK3, SLC6A14, PCDH9, CBX6, MAP2, GBE1, SDCCAG8,
HNRNPC, OR5H2, ITM2A, PLCB4, ZWILCH, PHLDA1
